# LTF (lactotransferrin)

Organism: Homo sapiens
Source: ChEA3 tissue library, endocrine glands
Content: genes co-expressed with the factor in samples of this tissue

Co-expressed genes (300):
IGHV2-5, IGLV1-36, IGHV1OR16-1, IGKV1D-42, CCL19, JCHAIN, IGKV4-1, IGHV3-48, IGHV1-24, IGKV3D-11, IGLV3-19, IGKV1-37, IGHJ5, IGLL5, IGKV1-17, IGHV6-1, IGKV2-24, CR2, IGLC1, IGLC7, IGKV1-9, IGHV3-74, IGKJ5, IGLV2-34, TRAV3,
IGKV1-5, IGLV3-21, IGKV2-26, IGHJ4, IGHV3-21, IGKV1D-43, IGHV1-18, IGHV3-60, IGKV2-40, IGHV3-53, IGHV3-43, TRBV2, CD1C, IGHV1-69-2, IGHV4-59, IGKC, IGHV3-7, IGKV3-20, IGKV1OR2-108, IGHD, IGKJ4, TRAV8-1, IGKV1-12, IGHV4-39, TRBV20-1,
TRAC, IGKV2-28, IGKV1D-35, CH17-212P11.4, IGHJ2, TRBV4-3, IGKV2D-29, IGKV1D-16, TRAV21, IGHV3-63, CCR2, TRBV6-2, SULF2, CLEC10A, IGKV2D-40, IGHV3-66, IGLV2-28, IGKV3-11, DPT, IGLV5-45, IGKJ1, TRBV4-2, SASH3, PI16, IGHV3-52,
IGLV3-25, IGKV1-33, MFAP4, HSF5, IGHV3-72, IGHV3-49, IGKV1OR2-3, IGHV1OR21-1, IGHV1-14, STAP1, TRAV1-2, IGHV3-23, BFSP2, CH17-60O17.5, GIMAP1-GIMAP5, IGHV7-56, IGHV3OR16-15, IGHV4-4, TRAV8-4, IGKV1D-39, IGHV3-33, IGLV2-5, IGLV2-23, IGHV5-78, IGLV6-57,
IGKV2-18, IGHV2-70, FAM30B, TRAV38-2DV8, CD2, CPXM2, TRAV13-2, IGLV3-16, AC233755.2, NAPSB, IGKJ2, FCAMR, IGLV1-47, IGKV1-6, SERPINA9, IGHV4-55, LTBP2, S1PR4, PRRX1, CD96, TRAV16, ADIRF, IGHV2-26, IGKV1D-8, IGLV2-14,
ZNF831, OAS2, IGHV3-11, IGHJ1, CD3E, SH2D1A, IKZF1, FCER1A, RFTN1, IGKV3-15, IGHM, CD1E, CRISPLD1, OR2A9P, IGHV3-22, IL16, SMPDL3B, LMO7, IGHV7-40, RP11-812E19.9, ISM1, FCRL4, TRAV8-6, TRBV18, FAM30C,
FDCSP, IGLV1-40, ATXN7L3B, FMOD, CCL21, GZMK, IGHV3-6, IGKV1-8, IGLV3-1, IGHV3-30, IGHV3-64, IP6K3, TRBV30, TRBV19, PTPRQ, TNFRSF13B, LRIG1, SIT1, IGKV6-21, TRBC2, IGKJ3, ST6GALNAC2, CD1B, ITGAL, IGKV2OR22-4,
ZNF571, NUDT3, IGHV3-62, TRAV12-1, TAPBPL, SERPING1, IGKV1OR22-5, IGLV5-37, ANGPTL5, XBP1, IGHV3-38, SSPN, AC078899.4, CORO1A, IGKV6D-21, LMOD1, IRAG2, IGLV1-44, P2RY8, CXCL13, TRBC1, IGHV4-34, SMAP2, RPL23AP42, TRAV14DV4,
TRBV14, IGKV1D-13, CD79B, IGHV1-58, IGHA2, GIMAP6, IGKV3D-15, CTSK, TG, IRF2BP2, IGHV1OR15-1, RP11-294C11.4, IGHA1, SORD2P, LTB, AC241585.1, IGKV2D-30, IL21, IGHG4, CPXM1, CARD11, GIMAP8, PRKX, KLRB1, MEI4,
SNRK, IGFBP7, TRBV3-1, SLC1A1, FCRL3, IL2RG, TIGIT, IGLV3-9, TRAV2, PODN, IGHV3-71, PCOLCE, RAI2, CXCR3, SH3TC1, PRR15L, SELENON, DTHD1, ZNF32, PTPN9, COL23A1, IGHV3-13, ASS1P1, IGHGP, KHDRBS2,
WWOX, AC233755.1, HLA-DPB1, GSN, BBOF1, FGF7, NUPR2, AQP1, FBLN2, TRAV35, RCAN3, CX3CR1, UBASH3A, SFRP2, C16orf46, ZBED2, RAMP3, C6orf47, GZMA, RP11-248C1.3, CD5, IGHV1OR15-2, IGKV1OR9-1, APOD, MYH11,
IGHV3OR16-12, PRDM11, IGKV1-27, IGKV2-4, STARD13, GAPT, IGHV1-67, IGHV1-17, ZNF337, SORD, KIAA0040, GPX3, IFT70A, NLRP4, RP11-1094M14.8, TRBV9, IGLV7-43, TRGV10, PDXDC1, RHOBTB2, HLA-DQB1, AL078584.1, PCBP2, IGHV7-27, KRT89P
